Phenotype: medulla layer M3
Species: Drosophila melanogaster
Database: FlyBase phenotype annotations (phenotypic class, or the anatomical structure affected)
Description: Third most lateral layer of the medulla. It is defined by the proximal border of the lamina monopolar neuron L2 arborization to that of the lamina neuron L3 terminal (Fischbach and Dittrich, 1989).
Identifier: FBbt:00003752
Synonyms: L3 layer; medulla layer 3; stratum M3
Parent terms: is a medulla layer; part of outer medulla

Genes whose perturbation gives this phenotype (5):
- seq (sequoia): seq<22> (adult stage, somatic clone) PMID:18978776; seq<6> (adult stage, somatic clone) PMID:18978776; seq<5> (adult stage, somatic clone) PMID:18978776; 1 more
- CadN (Cadherin-N): CadN<405> PMID:18978776
- vvl (ventral veins lacking): vvl<dfr-E82> (somatic clone) PMID:21303851
- Sema1a (Semaphorin 1a): Sema1a<k13702> (P-stage) PMID:38738602
- PlexA (Plexin A): PlexA<22> (P-stage) PMID:38738602
